Organism: Sus scrofa
Source: Gene Ontology annotations
Aspect: molecular function
Evidence codes: IBA biological aspect of ancestor

Genes annotated directly (1):
- CLIC6 (chloride intracellular channel 6): enables, IBA

GO term: D4 dopamine receptor binding
Binding to a D4 dopamine receptor.
Identifier: GO:0031751
Parent terms: is a dopamine receptor binding
